Organism: Homo sapiens
Source: Rat Genome Database disease ontology annotations
Evidence codes: ISO sequence orthology

Genes annotated directly (4):
- C1QB (complement C1q B chain): ISO PMID:16934480
- NGF (nerve growth factor): ISO PMID:29609077
- NGFR (nerve growth factor receptor): ISO PMID:29609077
- NTRK1 (neurotrophic receptor tyrosine kinase 1): ISO PMID:29609077

Disease: Retrograde Degeneration
Pathologic changes that occur in the axon and cell body of a neuron proximal to an axonal lesion. The process is characterized by central chromatolysis which features flattening and displacement of the nucleus, loss of Nissl bodies, and cellular edema. Central chromatolysis primarily occurs in lower motor neurons.
Identifier: DOID:9005908
Synonyms: Axonal Reaction; Axonal Reactions; Axon Reaction; Axon Reactions; Nissl Degeneration; Retrograde Degenerations
Parent terms: is a Nerve Degeneration
